Rubella
Homo sapiens, Enrichr library Jensen DISEASES

Set type: genes associated with a disease
Resource: http://diseases.jensenlab.org/

Genes (13):
AMHR2 BTN3A3 CD4 CD40LG CD79A DDX56 DPT HLA-DRB5 IL10RB MFSD6 SLAMF1 SNORA22 TRIM22
